Viral_Okada03_25genes
Homo sapiens, GeneSigDB

Table 2 Twenty-five genes underexpressed in HCCs (hepatocellular carcinomas) with mt-p53 compared with those with wt-p53 *DNA sequence was searched for the first 3000 bp upstream of the translation initiation site. Number corresponds to the upstream nucleotide of the translation initiation site. **Not determined.

Tissue: Viral
Study organism: Human
Platform: affy_HuGeneFL
Source paper: PMID 14675778, Table21

Genes (25):
ABHD2, ACKR1, APLNR, ATF7, ATP1A3, CD40, CHERP, CHIC1, CTLA4, GRIN2C, GTF2A1, HSD17B3, KCNJ4, KLRK1, MAPT, NUMA1, PSG1, PTPRN, RING1, RNH1, SATB1, SCN1B, SPOCK2, STK25, TACR2
